negative regulation of cell migration (GO:0030336)
Homo sapiens, miEAA, GO Annotations mature

microRNAs (46):
hsa-let-7g-5p, hsa-miR-1-3p, hsa-miR-126-3p, hsa-miR-126-5p, hsa-miR-128-3p, hsa-miR-133a-3p, hsa-miR-133b, hsa-miR-137-3p, hsa-miR-138-5p, hsa-miR-145-5p, hsa-miR-149-5p, hsa-miR-185-5p, hsa-miR-204-5p, hsa-miR-205-5p, hsa-miR-21-5p, hsa-miR-212-3p, hsa-miR-214-3p, hsa-miR-218-5p, hsa-miR-224-5p, hsa-miR-24-3p, hsa-miR-26a-5p, hsa-miR-29a-3p, hsa-miR-29b-3p, hsa-miR-29c-3p, hsa-miR-30c-2-3p,
hsa-miR-31-5p, hsa-miR-3173-3p, hsa-miR-320a-3p, hsa-miR-335-5p, hsa-miR-338-3p, hsa-miR-34a-5p, hsa-miR-449a, hsa-miR-451a, hsa-miR-491-5p, hsa-miR-493-3p, hsa-miR-518b, hsa-miR-520d-3p, hsa-miR-520d-5p, hsa-miR-543, hsa-miR-551a, hsa-miR-588, hsa-miR-885-3p, hsa-miR-892b, hsa-miR-9-5p, hsa-miR-92b-3p, hsa-miR-93-5p
